microRNA: mmu-miR-132-3p
Species: Mus musculus
Database: DIANA-TarBase v9

Targets supported by HITS-CLIP (1628):
1110032F04Rik, 4930503L19Rik, Aaas, Aacs, Aak1, Aars1, Abca1, Abca2, Abhd2, Abi1, Abl1, Abl2, Acap2, Acsl3, Acsl4, Actb, Actr2, Actr3, Acvr1, Acvr2a, Adam10, Adam17, Adar, Adarb1, Adcy7,
Add3, Adnp, Adnp2, Aebp2, Aff4, Agap2, Agfg1, Aggf1, Ago1, Ago2, Agpat4, Agpat5, Agps, Ahcyl1, Ahnak, Aig1, Ak4, Akap10, Akap13, Akap9, Akirin1, Akna, Akt1s1, Alg11, Alg8,
Alkbh7, Amfr, Amigo2, Anapc1, Anapc7, Ankfy1, Ankib1, Ankrd11, Ankrd13c, Ankrd17, Ankrd44, Ankrd52, Anp32a, Anp32e, Anxa4, Ap1ar, Ap4e1, Apbb2, Apc, Aplp2, Aptx, Arap2, Arf3, Arf4, Arfgef1,
Arfgef2, Arhgap10, Arhgap12, Arhgap19, Arhgap27, Arhgap29, Arhgap31, Arhgap32, Arhgdib, Arhgef10, Arhgef11, Arhgef12, Arid1b, Arid2, Arid4a, Arid4b, Arid5b, Arih1, Arl1, Arl4c, Arl5b, Arl6ip6, Armc8, Armcx5, Arnt,
Arpc2, Arpc4, Arpc5l, Arrdc3, Asap1, Asb3, Ascc3, Ash1l, Atad2b, Atf1, Atf2, Atf7ip, Atg2b, Atl3, Atp11a, Atp11b, Atp11c, Atp1b3, Atp2a2, Atp2b1, Atp5f1a, Atp5if1, Atp5mc3, Atp5po, Atp6v0a1,
Atp6v1a, Atp6v1f, Atp7a, Atrn, Atxn1, Atxn7, Atxn7l3, Aurka, Avl9, Azin1, B3galnt2, B4galt1, Bach1, Bach2, Baz1a, Bbs10, Bbs12, Bbs5, Bbx, BC004004, BC005537, BC005561, Bcas2, Bcl2, Bcl2l11,
Bcl2l14, Bclaf1, Bdh1, Bhlhe41, Bicral, Birc6, Blm, Bltp1, Bltp3b, Bmp2k, Bnip2, Bnip3l, Braf, Brd10, Brd2, Brd3, Brk1, Brox, Brwd1, Brwd3, Bsg, Btaf1, Btbd7, Btg2, Bzw1,
C1d, C2cd5, C3ar1, C9orf72, Cacul1, Calm1, Calm2, Calu, Camk2d, Canx, Cap1, Capza1, Capza2, Capzb, Cars1, Castor1, Cblb, Cbll1, Cc2d1b, Ccar1, Ccdc186, Ccdc47, Ccdc6, Ccdc71l, Ccdc97,
Ccm2, Ccnc, Ccnd2, Ccng2, Ccnl1, Ccnt2, Ccser2, Cct3, Cct4, Cct5, Cct7, Cct8, Cd164, Cd37, Cd3e, Cd3g, Cd47, Cdc14a, Cdc14b, Cdc40, Cdc42, Cdc42ep3, Cdc42se2, Cdc50a, Cdc6,
Cdh23, Cdk12, Cdk14, Cdk17, Cdk6, Cdk7, Cdr2, Celf2, Celsr1, Cemip2, Cep170, Cep350, Cep97, Cept1, Cers6, Cfap36, Cfl2, Cflar, Cggbp1, Chac2, Chd1, Chd2, Chd4, Chd7, Chd9,
Cherp, Chmp2a, Chmp3, Chmp4b, Chst11, Chst15, Churc1, Ciao2b, Cip2a, Cit, Cited2, Clasp2, Clasrp, Clcn3, Cldn10, Clic1, Clip1, Clock, Clpx, Clspn, Cltc, Cmas, Cnbp, Cnnm3, Cnot1,
Cnot6, Cnot6l, Cnot7, Cnot9, Cog3, Cog6, Coil, Commd3, Commd8, Copa, Copb1, Copg1, Cops3, Coro1a, Coro1c, Cox6b1, Cox6c, Cox8a, Coxfa4, Cpap, Cpd, Cpeb4, Cpsf1, Cpsf6, Cramp1,
Creb1, Crebl2, Crls1, Crot, Cs, Cse1l, Csnk1a1, Csrp1, Cstf3, Ctbp1, Ctdspl2, Ctla4, Ctnna1, Ctnnb1, Cul3, Cul4a, Cul4b, Cul5, Cxcr4, Cyb5r1, Cyfip2, Cyp51, Cyrib, Cyth1, Cyth3,
Daam1, Dab2, Dag1, Dazap2, Dcaf12, Dcp1a, Dcp2, Dcph1, Dctn4, Dcun1d3, Dcun1d4, Ddhd2, Ddx17, Ddx24, Ddx27, Ddx3y, Ddx5, Def6, Dek, Dennd10, Dennd11, Dennd1b, Dennd2d, Dennd4a, Dennd4b,
Dhodh, Dhx36, Dhx40, Dicer1, Dido1, Dipk2a, Disp1, Dmap1, Dmwd, Dmxl1, Dnaaf10, Dnaja2, Dnajb14, Dnajb5, Dnajb9, Dnajc13, Dnajc2, Dnm1l, Dnmt3a, Dnttip2, Dock10, Dock11, Dock4, Dock8, Dok4,
Dpm1, Dpy19l1, Dr1, Dram2, Drg1, Dse, Dsel, Dusp11, Dusp2, Dusp4, Dync1i2, Dync1li2, Dynll2, Dyrk1a, Dyrk2, Dzip3, E2f3, Eeig1, Egln1, Egr1, Ehhadh, Eid1, Eif1ax, Eif1b, Eif2s3y,
Eif3c, Eif3f, Eif3h, Eif4a2, Eif4e, Eif4ebp1, Eif4enif1, Eif4g1, Eif4g2, Eif5, Eif5b, Elf1, Elmo1, Eloa, Eloc, Elovl5, Emc1, Emsy, Enc1, Eny2, Ep300, Ep400, Epb41l2, Epg5, Epm2aip1,
Eps15, Epsti1, Erbb3, Erbin, Ercc6l2, Eri2, Ero1a, Errfi1, Esyt1, Etfdh, Etnk1, Etv3, Exoc3, Exoc5, Exoc6, Exosc10, Exosc7, Fam107b, Fam114a2, Fam117b, Fam120a, Fam133b, Fam13b, Fam168b, Fam3c,
Fam78a, Fam8a1, Fam91a1, Fancl, Fbh1, Fbxl20, Fbxo11, Fbxo21, Fbxo28, Fbxo3, Fbxo32, Fbxo7, Fbxw11, Fbxw2, Fcho2, Fchsd2, Fem1c, Fhip2a, Fignl1, Fis1, Fkbp15, Fkbp2, Fkbp3, Flnb, Fmr1,
Fnbp1l, Fnip1, Fnip2, Foxn2, Foxn3, Foxo3, Foxp1, Frat2, Frg1, Frs2, Fryl, Fubp1, Fxyd5, Fyco1, G2e3, G3bp1, G3bp2, Galk2, Galnt1, Galnt7, Gan, Gars1, Gart, Gas2l3, Gas7,
Gata3, Gatm, Gbf1, Gdi1, Gemin5, Gen1, Gid4, Gigyf1, Gimap7, Gin1, Gk, Gla, Glcci1, Glg1, Glyr1, Gmfb, Gmps, Gnai2, Gnai3, Gnas, Gnb1, Gng12, Gnl2, Gnl3l, Gnpat,
Gnpda2, Golga4, Gpatch8, Gpbp1l1, Gpcpd1, Gpm6b, Gpr107, Grn, Gsk3b, Gtf3c4, Gzf1, H2-T24, H2bc22, H3f3b, Hacd3, Haus6, Hbegf, Hbp1, Hbs1l, Heatr1, Hectd1, Hells, Helz2, Hemk1, Herc1,
Herc2, Herc4, Herpud1, Hibadh, Hif1a, Hif1an, Hinfp, Hip1r, Hipk1, Hipk3, Hk2, Hmbox1, Hmg20a, Hmgcs1, Hmgxb4, Hmmr, Hnrnpdl, Hnrnpl, Hnrnpll, Hnrnpm, Hnrnpu, Hnrnpul2, Homer1, Hook3, Hopx,
Hp1bp3, Hps3, Hsd17b4, Hsf1, Hsp90aa1, Hsp90b1, Hspa4l, Hspa9, Hspd1, Htt, Hus1, Huwe1, Hycc2, Iars1, Iars2, Ice1, Id2, Id3, Ide, Ier5, Ifih1, Ifrd1, Ift80, Igf1r, Igf2bp3,
Igf2r, Ik, Il12rb2, Il17ra, Il21r, Il24, Il2ra, Il2rb, Il2rg, Ilk, Ilrun, Imp3, Inafm2, Incenp, Ing4, Ino80d, Inpp4a, Inpp4b, Insig2, Ipo7, Ipo9, Iqgap1, Ireb2, Irf2bp2, Ist1,
Itch, Itfg1, Itga4, Itga6, Itga7, Itgb2, Itgb7, Itgb8, Itk, Itm2a, Itm2b, Itpkb, Itpripl2, Itsn2, Jarid2, Jpt1, Kansl1l, Katna1, Kbtbd2, Kbtbd6, Kcmf1, Kcnab2, Kctd12, Kctd2, Kdm3b,
Kdm4c, Kdm5a, Kdm5b, Kdm5c, Kdm7a, Kidins220, Kif11, Kif14, Kif18a, Kif20b, Kif21b, Kif5b, Klf6, Klhl2, Kmt2a, Kmt2c, Kmt2d, Kmt2e, Kmt5b, Knl1, Kntc1, Kpna1, Kpnb1, Krit1, Krr1,
Krt17, Lama5, Lamp1, Lamp2, Lancl3, Lars1, Lars2, Lasp1, Lcor, Lcorl, Lcp1, Lcp2, Ldlrap1, Lemd3, Leng1, Lin54, Lin7c, Lin9, Lman1, Lmbr1l, Lmnb1, Lmtk2, Lpcat3, Lrba, Lrch1,
Lrp1, Lrp10, Lrp12, Lrp6, Lrpprc, Lrrc1, Lrrc58, Lrrc8b, Lrrfip1, Lrrfip2, Lsm14b, Lss, Luc7l3, Ly75, Lyar, Lyn, Lyst, Macf1, Macir, Macroh2a1, Maf, Mafg, Magt1, Maml1, Maml2,
Man1a, Map10, Map2k4, Map3k1, Map3k11, Map3k2, Map4k2, Mapk1, Mapk14, Mapk9, Mapkapk2, Mapre1, Marchf2, Marchf6, Marcks, Mark3, Mat2a, Mat2b, Matr3, Mbd6, Mbnl1, Mboat7, Mbtps1, Mcm5, Mcm6,
Mdfic, Mdh1, Mdm4, Med12l, Med13, Med13l, Med14, Med17, Mef2a, Mef2d, Melk, Memo1, Metap2, Mettl3, Mettl8, Mettl9, Mex3c, Mfhas1, Mfsd6, Mgat2, Mgat4a, Mia3, Mib1, Mid1ip1, Mideas,
Midn, Mif4gd, Miga1, Mindy2, Mindy3, Mki67, Mkln1, Mknk2, Mkrn1, Mlec, Mllt10, Mllt3, Mllt6, Mmgt1, Mms22l, Mmut, Mnt, Mob1a, Mob1b, Mob3a, Mon2, Morc3, Mosmo, Mpp1, Mrpl1,
Mrpl16, Mrpl20, Ms4a14, Msl1, Msl2, Msl3, mt-Cytb, Mtap, Mtdh, Mtf1, Mtf2, Mtfr1, Mthfd1l, Mthfd2, Mtif2, Mtmr12, Mtmr14, Mtmr3, Mtmr6, Mtr, Mtrex, Mxd1, Mxi1, Mybpc3, Mycbp2,
Myef2, Myh9, Myo1g, Myo5a, Mysm1, Myzap, N4bp1, N4bp2l2, Naa16, Naa25, Naa30, Naa50, Naca, Nampt, Nap1l1, Nav1, Nbeal2, Nbr1, Ncapd2, Ncf1, Nck1, Ncoa2, Ncoa5, Ndufa9, Ndufb11,
Ndufb5, Ndufv1, Necap1, Nedd1, Nedd4l, Nedd9, Neil3, Nek9, Nemf, Net1, Nf2, Nfam1, Nfil3, Nfkb2, Nfrkb, Nfya, Nhlrc2, Nipbl, Nkrf, Nktr, Nlk, Nol10, Nol6, Nol9, Nop58,
Npc2, Nr2c2, Nr3c1, Nr4a3, Nrip1, Nrn1, Nrp1, Nrp2, Nsd1, Nsd2, Nsd3, Nsmaf, Nsmce4a, Nub1, Nuf2, Nufip2, Nup153, Nup155, Nup160, Nup205, Nup210, Nup54, Nup58, Nup93, Nup98,
Nxf1, Nxn, Nxpe3, Oard1, Odc1, Oga, Ogdh, Ogt, Orc5, Ormdl1, Osbpl8, Osm, Otud7b, Oxct1, Oxsr1, P2ry1, P2ry10, P4ha1, P4ha2, Pabpc1, Pacs1, Pafah1b1, Paics, Paip2, Pak2,
Pals1, Pam, Pank3, Papola, Pars2, Patl1, Paxbp1, Pbk, Pbrm1, Pcgf3, Pcgf5, Pcgf6, Pcm1, Pcnx1, Pdcd4, Pdcd6ip, Pde3b, Pde4d, Pde7a, Pdha1, Pdia3, Pdpk1, Pds5a, Pds5b, Peli1,
Pex2, Pfkfb3, Pgap2, Phactr2, Phaf1, Phc3, Phf11b, Phf12, Phf3, Phf8, Phip, Phkb, Phlda3, Pi4ka, Pi4kb, Pias1, Pias2, Picalm, Pid1, Piga, Pigc, Pign, Pigs, Pik3ap1, Pik3ip1,
Pik3r1, Pim1, Pip4k2a, Pip4p1, Pip5k1a, Pirb, Pitpnb, Pitpnm2, Pja1, Pkm, Pkp4, Plagl2, Plcl2, Plcxd2, Plec, Plek, Plekha3, Plekha5, Plekhf2, Plekhm2, Plod2, Plxnc1, Plxnd1, Pmp22, Pnpla8,
Pnpt1, Pnrc2, Pogz, Poldip2, Polr1a, Polr2a, Polr2b, Polr2d, Polr2j, Polr2m, Polr3k, Pom121, Pou2f1, Ppfibp2, Ppib, Ppil4, Ppip5k1, Ppip5k2, Ppm1b, Ppm1g, Ppme1, Ppp1ca, Ppp1cb, Ppp1r12a, Ppp1r7,
Ppp2r1a, Ppp2r2a, Ppp2r5a, Ppp2r5c, Ppp2r5e, Ppp3r1, Ppp4r1, Pptc7, Prdm1, Prelid1, Prep, Prkacb, Prkar1a, Prkcsh, Prkd2, Prkdc, Pros1, Prpf38b, Prpf40a, Prpf8, Prps1, Prr14l, Prrg1, Psap, Psip1,
Psma1, Psma4, Psma6, Psmb10, Psmb8, Psmb9, Psmc4, Psmd12, Psmd5, Psme4, Pspc1, Ptafr, Ptbp3, Ptges3, Ptp4a2, Ptpn4, Ptpra, Ptprc, Ptprs, Purb, Pxk, Pycard, Pygb, Qser1, R3hdm1,
Rab14, Rab35, Rab3gap1, Rab5c, Rab8b, Rabep1, Rabgap1l, Racgap1, Rad23b, Rad51, Rad51b, Rad52, Rad54l2, Rae1, Ralgapa2, Rap1b, Rap1gds1, Rap2b, Rapgef6, Rars1, Rasa1, Rasa3, Rasa4, Rasgrp1, Rassf2,
Rassf4, Raver1, Rb1, Rb1cc1, Rbbp4, Rbbp6, Rbl1, Rbm12, Rbm14, Rbm18, Rbm19, Rbm26, Rbm39, Rbms1, Rbpj, Rc3h1, Rc3h2, Rcc2, Rchy1, Rcor1, Rcor3, Rdx, Reep3, Relch, Rere,
Resf1, Rest, Retreg1, Retreg3, Rev3l, Rexo2, Rfx3, Rfx7, Rgmb, Rhoq, Rictor, Rimoc1, Rin2, Rint1, Ripk2, Rlf, Rlim, Rmnd5a, Rnf11, Rnf111, Rnf123, Rnf138, Rnf14, Rnf141, Rnf146,
Rnf152, Rnf157, Rnf168, Rnf19a, Rnf2, Rnf213, Rnf24, Rnf31, Rnf38, Rnf41, Rnf6, Rnft1, Rngtt, Rnmt, Rock1, Rock2, Rora, Rp2, Rpap2, Rpl18, Rpl4, Rpl7l1, Rplp0, Rpp25l, Rpp40,
Rps15a, Rps26, Rps27l, Rps6ka3, Rps6kc1, Rps9, Rptor, Rragc, Rragd, Rras2, Rrm1, Rrp1, Rsbn1, Rsbn1l, Rtf1, Rtl5, Rtn4, Rttn, Runx3, Sacm1l, Sacs, Sae1, Safb, Samd4b, Samd8,
Sap30l, Sar1a, Sar1b, Sash1, Satb1, Sbf1, Sbf2, Scap, Scd2, Scfd1, Scyl2, Sdc4, Sdcbp, Sdf4, Sdha, Sec16a, Sec22b, Sec24a, Sec24c, Sec31a, Sec62, Sec63, Sell, Senp6, Senp7,
Sephs1, Septin11, Septin2, Septin7, Serp1, Sesn3, Setd1b, Setd2, Setd5, Setx, Sf3b1, Sf3b3, Sfmbt1, Sfpq, Sgk1, Sgk3, Sh3bp5, Sh3gl3, Sh3kbp1, Sharpin, Shq1, Siglec1, Sik3, Sipa1l2, Sirpa,
Skida1, Skil, Slc10a3, Slc13a3, Slc16a3, Slc16a6, Slc17a5, Slc23a2, Slc25a12, Slc25a16, Slc25a3, Slc25a32, Slc25a44, Slc25a46, Slc2a3, Slc30a6, Slc33a1, Slc35a2, Slc35a5, Slc35e1, Slc37a3, Slc38a12, Slc38a2, Slc41a2, Slc43a3,
Slc4a7, Slc5a3, Slc7a5, Slc9a6, Slk, Slmap, Sltm, Smad2, Smad5, Smarca5, Smarcc1, Smarcd1, Smc1a, Smc3, Smc5, Smchd1, Smg1, Smpd1, Smu1, Snap23, Snrnp200, Snrnp40, Snrpb, Sntb2, Snw1,
Snx13, Snx14, Snx18, Snx27, Snx30, Socs6, Son, Sos2, Sp1, Spag9, Spart, Spcs3, Spg11, Spin4, Spop, Spopl, Spp1, Sppl2a, Sppl3, Spred1, Spry1, Sptbn1, Sptssa, Spty2d1, Srcap,
Srgap3, Srp72, Srp9, Srpk1, Srpra, Srsf1, Srsf10, Srsf2, Srsf3, Srsf9, Ss18, Ssb, Ssh2, Ssr3, St13, Stab1, Stag1, Stag2, Stambp, Stat1, Stat3, Stat4, Stat5b, Stil, Stim2,
Stimate, Stip1, Stk11, Stk35, Stk4, Strn, Strn4, Stt3b, Stx12, Sub1, Sucla2, Suclg2, Sufu, Sun2, Supt16, Surf4, Suv39h1, Syncrip, Synj1, Tab2, Tacc2, Tada2b, Taf1, Taf3, Taf4,
Taf5, Taf7, Taok1, Taok2, Taok3, Tardbp, Tbc1d30, Tbc1d31, Tbcel, Tbk1, Tbl1x, Tbl1xr1, Tbl3, Tbp, Tceal9, Tcf20, Tcp11l2, Tdrd7, Tent2, Tent4a, Tent4b, Tent5a, Terf2, Terf2ip, Tet1,
Tet2, Tet3, Tex264, Tex30, Tfdp1, Tfg, Tfrc, Tgfbr3, Themis, Thrap3, Tigd2, Timm29, Tiparp, Tjap1, Tle4, Tlk1, Tln1, Tlr4, Tm9sf1, Tm9sf2, Tm9sf3, Tmed3, Tmem11, Tmem127, Tmem167,
Tmem168, Tmem170b, Tmem183a, Tmem234, Tmem267, Tmem33, Tmem59, Tmem64, Tmem65, Tmem87a, Tmem94, Tmf1, Tmpo, Tnfrsf1b, Tnfrsf9, Tnik, Tnks, Tnrc6a, Tnrc6c, Tomm40l, Tomm70a, Top2b, Topbp1, Tox, Tox4,
Tpm4, Tpp1, Tpr, Traf3, Trafd1, Trdmt1, Trib1, Trib2, Trim27, Trim28, Trim33, Trim37, Trio, Trip12, Trp53inp1, Trp53inp2, Trps1, Trrap, Tsc22d3, Tsn, Tsnax, Tspan31, Ttc33, Ttc39b, Ttc4,
Ttpal, Ttyh3, Tubd1, Tube1, Tubgcp3, Tut4, Twf1, Txlna, Txndc11, Txndc16, Txnl1, Tyro3, Uba1, Uba2, Uba6, Ubap2, Ubash3b, Ube2b, Ube2d2a, Ube2d3, Ube2j1, Ube2k, Ube2r2, Ube3a, Ubl3,
Ubn2, Ubr3, Ubr5, Ubxn4, Ugp2, Uhmk1, Unc50, Unkl, Upf2, Uri1, Uso1, Usp10, Usp12, Usp14, Usp15, Usp19, Usp20, Usp25, Usp32, Usp33, Usp34, Usp37, Usp46, Usp7, Usp9x,
Utp15, Utp25, Utrn, Vamp2, Vamp8, Vapa, Virma, Vldlr, Vps13d, Vps26a, Vps26c, Vps29, Vps4b, Vps52, Wac, Wapl, Washc4, Wasl, Wdr1, Wdr11, Wdr24, Wdr26, Wdr33, Wdr36, Wdr37,
Wdr47, Wipf1, Wls, Wnk1, Wsb1, Wwp1, Xab2, Xiap, Xpo1, Xpo5, Xpot, Xpr1, Xrn1, Yeats4, Yipf1, Yipf6, Yme1l1, Yod1, Ypel2, Ythdf1, Ythdf3, Ywhah, Ywhaq, Ywhaz, Zbed6,
Zbtb10, Zbtb11, Zbtb18, Zbtb20, Zbtb37, Zbtb38, Zbtb39, Zbtb44, Zbtb7a, Zc3h12d, Zc3h14, Zcchc10, Zdhhc21, Zdhhc3, Zdhhc7, Zdhhc9, Zeb2, Zfand2a, Zfand5, Zfc3h1, Zfp148, Zfp207, Zfp236, Zfp24, Zfp281,
Zfp292, Zfp318, Zfp362, Zfp386, Zfp395, Zfp451, Zfp512b, Zfp513, Zfp516, Zfp568, Zfp609, Zfp638, Zfp644, Zfp652, Zfp654, Zfp777, Zfp800, Zfp871, Zfp950, Zfx, Zfyve21, Zhx1, Zkscan1, Zmat2, Zmat3,
Zmym3, Zranb1, Zup1

Targets supported by HITS-CLIP, Western Blot, qPCR (1):
- Nr4a2 (nuclear receptor subfamily 4, group A, member 2)

Targets supported by qCLASH (1):
- Fxr1 (FMR1 autosomal homolog 1)
